Organism: Aspergillus nidulans FGSC A4
Source: Gene Ontology annotations
Aspect: molecular function
Evidence codes: IEA electronic annotation

Genes annotated directly: enables, IEA (6):
- ANIA_00840 (2-isopropylmalate synthase)
- ANIA_02436 (ATP-citrate synthase subunit aclB)
- ANIA_10973 (putative citrate synthase)
- citA
- hcsA (homocitrate synthase)
- mcsA (citrate (Si)-synthase mcsA)

Further genes annotated to more specific terms (3):
aclA, acuE, erg13

GO term: acyltransferase activity, acyl groups converted into alkyl on transfer
Catalysis of the transfer of an acyl group from one compound (donor) to another (acceptor), with the acyl group being converted into alkyl on transfer.
Identifier: GO:0046912
Synonyms: acyltransferase, acyl groups converted into alkyl on transfer; transferase activity, transferring acyl groups, acyl groups converted into alkyl on transfer
Parent terms: is a acyltransferase activity
Child terms with annotated genes: 2-isopropylmalate synthase activity (1); ATP citrate synthase activity (2); homocitrate synthase activity (1); hydroxymethylglutaryl-CoA synthase activity (1); malate synthase activity (1); citrate synthase activity (3); 2-methylcitrate synthase activity (1)
